Organism: Homo sapiens
Source: ChEA3 tissue library, skin
Content: genes co-expressed with the factor in samples of this tissue

Co-expressed genes (300):
SP9, VIM, RP5-877J2.1, HTRA1, HOXB8, GREM2, RCAN2, HOXC8, SHISAL1, MYO1D, CTD-2545G14.7, OSR1, AC073621.2, TMEM119, ISLR, PALM2AKAP2, HOXB6, KCNK2, DPT, PAM, LRRC32, GATA5, LTBP2, RSU1P1, ZNF703,
BMPER, NFIX, FAM180A, CCN5, PLPP3, COL6A2, NKX2-5, MMP2, HOXB4, LRP3, ZNF503, RP11-761N21.2, TMEM158, POU4F1, LBX1, VSTM4, SRPX, AMOT, HOXB5, RP11-415I12.2, TIMP2, NKX6-1, ITGB5, HMX1, NPTX1,
SLIT3, CDC14B, STS, ANGPTL2, HOXB9, JCAD, CNIH3, HOXC6, SNX9, MNX1, BARHL2, PDGFRB, CDX2, RCN1, RHOXF1P3, E2F6P4, LRP1, HEY1, PKN1, GATA4, RP11-805F19.4, TMEM47, COL6A1, LRRC15, ZNF768,
ACKR4, COL6A3, MTSS2, RP6-24A23.6, COLEC12, NBL1, MXRA5, DHFR, GPR68, MAN1A1, HOXD13, STEAP3, CSF1, LDHAP7, SPDYC, SCARF2, TMEM59L, LRRN4CL, CTSK, EN1, SKI, CRYGD, LRP10, CNGA3, TOR1B,
CIMAP1D, LOX, CTSB, ADGRA2, TBX20, PRDM13, GAS6, MXRA7, SETD7, MGAT4B, KCNK9, RAB3IL1, GBE1, FAM50A, IRS4, SMCP, RP11-407A16.1, CYBRD1, DIRAS1, RNF40, CDC25A, UQCRFS1P2, NRP1, CYB5R3, SHISA8,
HOXC4, MC4R, HSPB7, RP11-216L13.17, VASN, RP11-60C6.5, TNFSF12, FBLN2, GDI1, NKX3-2, KCNJ8, EXO1, DKK2, RADX, EPHX1, HOXB7, MAZ, ST6GALNAC6, ADAMTSL1, PRRX1, B4GAT1, CD99L2, GPRASP2, RECK, OR1J4,
RPS4X, ADH1B, RPS2, PLBD2, RP11-345F18.1, BRINP1, ZDHHC1, CCN4, PDX1, HOXB2, HAND2, FTH1, NEK9, SMPD1, CDIPT, ICMT, UTS2R, GAA, XXBAC-BPG116M5.17, CCND1, DLST, HSD3B7, FN1, MMP1, ANXA6,
GBX1, ERGIC1, ATP6V0E2, HOXB3, MTCH1, RASA3, DEAF1, PCDHGB7, ABCA3, NTN1, RASSF8, BCOR, RSPO3, SPON2, RCN1P2, FYN, SELENON, ITGA11, RGMB, STC2, FOXRED2, PSG4, HNRNPLP2, FOXL2, RTL5,
PCDHB7, USP1, LDHAP3, ADAMTS7P1, RRAGA, BTBD2, RBBP7, APBB1, A4GALT, LMNA, DENND5A, CSNK1E, NKX2-3, DTL, CLDN11, PLEKHO2, RP11-366M4.6, HAND1, HSPB6, TOMM20, CAPRIN1, ABCA2, ZCCHC24, RPRM, NRN1,
VKORC1L1, NT5E, GDNF, GRID1, UBA1, ITGBL1, ABL1, TLR4, ADD1, SPATC1L, RP1-276J11.2, SWAP70, GREM1, RFTN1, FZD8, PIP5K1C, IRF2BP1, TLX2, S100A4, GRINA, SZRD1, PCDHGC3, PARP1, ARHGAP35, TK2,
C8orf33, PPM1AP1, MAPKAPK2, AP000936.1, MVP, CLIC4, CERS2, TBC1D2B, C19orf81, IQSEC1, P2RX2, KCNK15, ZCCHC14, BACE1, GNA11, RP11-544O24.2, PDXP, GMNC, OCRL, SH3PXD2B, HOXC5, NTSR1, TRAM2, TPM4, UNC119B,
RPL39, ZNF358, ARHGEF25, MEGF8, CRTAP, IPO5, DPP4, YWHAQ, SMIM45, PRKACA, CTD-2319I12.10, SEC61A1, COL8A2, CYS1, SPINK2, VAT1, PEA15, ELK3, RAB35, CD81, CDK16, RP11-49E18.1, WDR82, RAB11FIP3, EEF2

Transcription factor: GSC (goosecoid homeobox)
